Factor: CEBPB (CCAAT enhancer binding protein beta) (part 13 of 13)
Species: Homo sapiens
Database: GTRD 20.06
Method: at least one ChIP-seq meta-cluster of the factor in the promoter, -1000 to +100 bp from the transcription start site

Bound genes, continued:
TARBP2, TARDBP, TARDBPP2, TARID, TARM1, TARS1, TARS2, TARS2P1, TARS3, TAS1R1, TAS1R2, TAS1R3, TAS2R1, TAS2R10, TAS2R13, TAS2R15P, TAS2R16, TAS2R18P, TAS2R2, TAS2R38, TAS2R39, TAS2R4, TAS2R40, TAS2R50, TAS2R64P,
TAS2R9, TASL, TASOR, TASOR2, TASP1, TAT, TAT-AS1, TATDN1, TATDN1P1, TATDN2, TATDN3, TAX1BP1, TAX1BP1-AS1, TAX1BP3, TBATA, TBC1D1, TBC1D10A, TBC1D10B, TBC1D10C, TBC1D12, TBC1D13, TBC1D14, TBC1D15, TBC1D16, TBC1D17,
TBC1D19, TBC1D2, TBC1D20, TBC1D22A, TBC1D22B, TBC1D23, TBC1D24, TBC1D25, TBC1D2B, TBC1D30, TBC1D31, TBC1D32, TBC1D3P5, TBC1D3P7, TBC1D4, TBC1D5, TBC1D8, TBC1D8-AS1, TBC1D8B, TBC1D9, TBC1D9-AS1, TBC1D9B, TBCA, TBCB, TBCC,
TBCCD1, TBCD, TBCEL, TBCK, TBILA, TBK1, TBKBP1, TBL1X, TBL1XR1, TBL1YP1, TBL2, TBL3, TBP, TBPL1, TBPL2, TBR1, TBX1, TBX10, TBX15, TBX18, TBX18-AS1, TBX19, TBX2, TBX3, TBX3-AS1,
TBX4, TBX6, TBXA2R, TBXAS1, TC2N, TCAF1, TCAIM, TCAM1P, TCEA1, TCEA2, TCEAL4, TCEAL8, TCEAL8P1, TCEAL9, TCEANC, TCEANC2, TCERG1, TCERG1P1, TCERG1P2, TCF12, TCF19, TCF20, TCF23, TCF24, TCF25,
TCF3, TCF4, TCF4-AS1, TCF7, TCF7L1, TCF7L2, TCFL5, TCHHL1, TCHP, TCIM, TCIRG1, TCL1B, TCN1, TCN2, TCOF1, TCP1, TCP10L, TCP11, TCP11L1, TCP11L2, TCP1P2, TCP1P3, TCTA, TCTN1, TCTN2,
TCTN3, TDG, TDH, TDO2, TDP1, TDP2, TDRD10, TDRD3, TDRD5, TDRD6, TDRD7, TDRD9, TDRG1, TDRKH, TDRKH-AS1, TDRP, TEAD1, TEAD1-AS1, TEAD2, TEAD3, TEAD4, TEC, TECPR1, TECPR2, TECR,
TECRL, TECRP2, TECTA, TEDC1, TEDC2, TEDC2-AS1, TEF, TEFM, TEK, TEKT1, TEKT3, TEKT5, TELO2, Telomerase-vert, TEN1, TEN1-CDK3, TENM2, TENM3, TENM4, TENM4-AS1, TENT2, TENT4A, TENT4B, TENT5A, TENT5B,
TENT5C, TENT5C-DT, TENT5D, TEP1, TEPSIN, TERB2, TERC, TERF1, TERF2, TES, TESC, TESK1, TESK2, TESMIN, TESPA1, TET1, TET2, TET3, TEX10, TEX101, TEX12, TEX14, TEX15, TEX19, TEX2,
TEX22, TEX26-AS1, TEX26-AS2, TEX261, TEX264, TEX28, TEX29, TEX30, TEX41, TEX46, TEX47, TEX48, TEX56P, TEX9, TF, TFAM, TFAP2A, TFAP2B, TFAP2C, TFAP2E-AS1, TFAP4, TFB1M, TFB2M, TFB2MP1, TFCP2,
TFDP1, TFDP2, TFDP3, TFE3, TFEB, TFEC, TFF1, TFF2, TFF3, TFG, TFGP1, TFIP11, TFIP11-DT, TFPI, TFPI2, TFPT, TFR2, TFRC, TG, TGDS, TGFA, TGFA-IT1, TGFB1, TGFB1I1, TGFB2,
TGFB3, TGFBI, TGFBR1, TGFBR2, TGFBR3, TGFBR3L, TGFBRAP1, TGIF1, TGIF2, TGIF2-RAB5IF, TGILR, TGM1, TGM2, TGM4, TGM5, TGM7, TGOLN2, TGS1, TH2LCRR, THADA, THAP1, THAP11, THAP12, THAP12P5, THAP2,
THAP3, THAP4, THAP5, THAP6, THAP7, THAP7-AS1, THAP8, THAP9, THAP9-AS1, THBD, THBS1, THBS2, THBS3, THBS3-AS1, THBS4, THBS4-AS1, THEM4, THEM5, THEM6, THEMIS, THG1L, THNSL1, THNSL2, THOC1, THOC2,
THOC3, THOC5, THOC6, THOC7, THOC7-AS1, THOP1, THRA, THRAP3, THRAP3P2, THRAP3P3, THRB, THRSP, THSD4, THSD7A, THSD7B, THTPA, THUMPD1, THUMPD2, THUMPD3, THUMPD3-AS1, THYN1, TIA1, TIAL1, TIALD, TIAM1,
TIAM2, TICAM1, TICAM2, TICRR, TIFA, TIFAB, TIGAR, TIGD1, TIGD2, TIGD3, TIGD4, TIGD5, TIGD6, TIGD7, TIGIT, TILRLS, TIMCC, TIMD4, TIMELESS, TIMM10, TIMM10B, TIMM13, TIMM17A, TIMM17B, TIMM21,
TIMM22, TIMM23, TIMM23B, TIMM29, TIMM44, TIMM50, TIMM8A, TIMM8B, TIMM9, TIMMDC1, TIMP1, TIMP2, TIMP3, TINAG, TINAGL1, TINCR, TINF2, TIPARP, TIPE1, TIPE2, TIPIN, TIPRL, TIRAP-AS1, TJAP1, TJP1,
TJP2, TJP3, TK1, TK2, TKFC, TKT, TKTL1, TKTL2, TLCD1, TLCD2, TLCD3B, TLCD4-RWDD3, TLCD5, TLDC2, TLE1, TLE1-DT, TLE2, TLE3, TLE4, TLE5, TLE6, TLK1, TLK2, TLL1, TLL2,
TLN1, TLN2, TLN2-AS2, TLNRD1, TLR1, TLR10, TLR12P, TLR3, TLR4, TLR5, TLR6, TLR7, TLR8, TLR9, TLX2, TM2D1, TM2D2, TM2D3, TM4SF1, TM4SF1-AS1, TM4SF18, TM4SF19, TM4SF19-AS1, TM4SF20, TM4SF4,
TM6SF1, TM7SF2, TM7SF3, TM9SF1, TM9SF2, TM9SF3, TM9SF4, TMA16, TMA7, TMA7B, TMBIM1, TMBIM4, TMBIM6, TMC1, TMC2, TMC4, TMC5, TMC5-AS1, TMC6, TMC7, TMC8, TMCC1, TMCC1-DT, TMCC2, TMCC3,
TMCO1, TMCO2, TMCO4, TMCO5A, TMCO6, TMED1, TMED10, TMED2, TMED3, TMED4, TMED5, TMED7, TMED7-TICAM2, TMED9, TMEFF2, TMEM100, TMEM101, TMEM102, TMEM105, TMEM106A, TMEM106B, TMEM106C, TMEM107, TMEM108, TMEM109,
TMEM109-DT, TMEM11, TMEM11-DT, TMEM114, TMEM115, TMEM116, TMEM117, TMEM119, TMEM120A, TMEM120B, TMEM121, TMEM121B, TMEM123, TMEM123-DT, TMEM126A, TMEM126B, TMEM127, TMEM128, TMEM129, TMEM130, TMEM131, TMEM131L, TMEM132A, TMEM132B, TMEM132D-AS2,
TMEM134, TMEM135, TMEM138, TMEM139, TMEM140, TMEM143, TMEM144, TMEM145, TMEM147, TMEM147-AS1, TMEM14A, TMEM14B, TMEM14B-DT, TMEM14C, TMEM14EP, TMEM150A, TMEM150B, TMEM150C, TMEM151B, TMEM154, TMEM156, TMEM161A, TMEM161B, TMEM161B-DT, TMEM164,
TMEM165, TMEM167A, TMEM167B, TMEM167B-DT, TMEM168, TMEM17, TMEM170A, TMEM170B, TMEM171, TMEM175, TMEM177, TMEM178A, TMEM179, TMEM179B, TMEM18, TMEM18-DT, TMEM182, TMEM183A, TMEM183AP2, TMEM183AP4, TMEM183AP5, TMEM184A, TMEM184B, TMEM184C, TMEM185A,
TMEM185B, TMEM186, TMEM187, TMEM191A, TMEM192, TMEM198, TMEM198B, TMEM200A, TMEM200B, TMEM200C, TMEM201, TMEM202, TMEM203, TMEM204, TMEM205, TMEM207, TMEM208, TMEM209, TMEM212, TMEM214, TMEM216, TMEM217, TMEM218, TMEM219, TMEM220,
TMEM220-AS1, TMEM221, TMEM222, TMEM223, TMEM229B, TMEM230, TMEM231, TMEM232, TMEM234, TMEM237, TMEM238, TMEM238L, TMEM242, TMEM243, TMEM244, TMEM245, TMEM246-AS1, TMEM248, TMEM248P1, TMEM250, TMEM252-DT, TMEM254, TMEM255A, TMEM255B, TMEM256,
TMEM258, TMEM259, TMEM26, TMEM26-AS1, TMEM260, TMEM263, TMEM263-DT, TMEM265, TMEM266, TMEM266-AS1, TMEM267, TMEM268, TMEM272, TMEM273, TMEM277P, TMEM30A-DT, TMEM33, TMEM35B, TMEM37, TMEM38A, TMEM38B, TMEM39A, TMEM39B, TMEM40, TMEM41A,
TMEM41B, TMEM42, TMEM43, TMEM44, TMEM45A, TMEM47, TMEM50A, TMEM50B, TMEM51, TMEM51-AS1, TMEM52, TMEM52B, TMEM53, TMEM59, TMEM60, TMEM62, TMEM63A, TMEM63B, TMEM63C, TMEM64, TMEM65, TMEM67, TMEM68, TMEM69, TMEM70,
TMEM71, TMEM72-AS1, TMEM74, TMEM74B, TMEM79, TMEM82, TMEM86A, TMEM87A, TMEM87B, TMEM8B, TMEM9, TMEM91, TMEM92, TMEM94, TMEM97, TMEM97P1, TMEM9B, TMF1, TMIGD1, TMIGD3, TMOD2, TMOD3, TMOD4, TMPO-AS1, TMPOP2,
TMPPE, TMPRSS11A, TMPRSS11CP, TMPRSS11D, TMPRSS11E, TMPRSS11F, TMPRSS13, TMPRSS15, TMPRSS3, TMPRSS4, TMPRSS5, TMPRSS7, TMPRSS9, TMSB10, TMSB15A, TMSB4X, TMSB4XP3, TMSB4XP4, TMT1A, TMT1B, TMTC1, TMTC2, TMTC3, TMTC4, TMUB1,
TMUB2, TMX1, TMX2, TMX2-CTNND1, TMX3, TMX4, TNC, TNF, TNFAIP1, TNFAIP2, TNFAIP3, TNFAIP6, TNFAIP8, TNFRSF10A, TNFRSF10A-DT, TNFRSF10B, TNFRSF10B-AS1, TNFRSF10C, TNFRSF11A, TNFRSF11B, TNFRSF12A, TNFRSF13B, TNFRSF13C, TNFRSF14, TNFRSF17,
TNFRSF19, TNFRSF1A, TNFRSF21, TNFRSF25, TNFRSF4, TNFRSF8, TNFRSF9, TNFSF10, TNFSF11, TNFSF12, TNFSF12-TNFSF13, TNFSF13, TNFSF13B, TNFSF14, TNFSF15, TNFSF18, TNFSF4, TNFSF8, TNFSF9, TNIK, TNIP1, TNIP2, TNIP3, TNK1, TNK2,
TNKS, TNKS2, TNKS2-DT, TNN, TNNI2, TNNI3K, TNNT2, TNNT3, TNP1, TNPO1, TNPO1P1, TNPO2, TNPO3, TNR, TNRC18, TNRC6A, TNRC6B, TNRC6C, TNRC6C-AS1, TNS1, TNS2, TNS2-AS1, TNS3, TNS4, TOB1,
TOB1-AS1, TOB2, TOE1, TOGARAM1, TOGARAM2, TOLLIP, TOLLIP-DT, TOM1, TOM1L1, TOM1L2, TOMM20, TOMM20P3, TOMM22, TOMM22P4, TOMM22P6, TOMM34, TOMM40, TOMM40L, TOMM40P4, TOMM5, TOMM6, TOMM6P1, TOMM7, TOMM70, TOP1,
TOP1MT, TOP2A, TOP2B, TOP3A, TOP3B, TOP6BL, TOPBP1, TOPORS, TOR1A, TOR1AIP1, TOR1AIP2, TOR1B, TOR2A, TOR3A, TOR4A, TOX, TOX-DT, TOX2, TOX3, TOX4, TP53, TP53AIP1, TP53BP1, TP53BP2, TP53I11,
TP53I13, TP53I3, TP53INP1, TP53INP2, TP53RK, TP53TG1, TP53TG5, TP63, TP73, TPBG, TPCN1, TPD52, TPD52L1, TPD52L2, TPGS1, TPGS2, TPH1, TPH2, TPI1, TPI1P2, TPK1, TPM1, TPM2, TPM3, TPM3P9,
TPM4, TPMT, TPO, TPP1, TPP2, TPPP2, TPR, TPRA1, TPRG1, TPRG1-AS2, TPRG1L, TPRG1LP1, TPRKB, TPRN, TPRXL, TPST1, TPST2, TPST2P1, TPT1, TPT1P3, TPTE, TPTE2, TPTE2-AS1, TPTE2P3, TPTEP1,
TPX2, TRA2A, TRA2B, TRABD, TRABD2B, TRAC, TRADD, TRAF1, TRAF2, TRAF3, TRAF3IP2, TRAF3IP2-AS1, TRAF3IP3, TRAF4, TRAF5, TRAF6, TRAF7, TRAFD1, TRAIP, TRAJ1, TRAJ10, TRAJ11, TRAJ12, TRAJ20, TRAJ23,
TRAJ24, TRAJ3, TRAJ30, TRAJ31, TRAJ32, TRAJ33, TRAJ34, TRAJ35, TRAJ37, TRAJ38, TRAJ39, TRAJ40, TRAJ43, TRAJ5, TRAJ50, TRAJ53, TRAJ56, TRAJ57, TRAJ59, TRAJ6, TRAJ60, TRAJ61, TRAJ7, TRAK1, TRAK2,
TRAM1, TRAM1L1, TRAM2, TRAM2-AS1, TRANK1, TRAP1, TRAPPC1, TRAPPC10, TRAPPC11, TRAPPC12, TRAPPC13, TRAPPC14, TRAPPC2, TRAPPC2B, TRAPPC2L, TRAPPC2LP1, TRAPPC3, TRAPPC3L, TRAPPC4, TRAPPC5, TRAPPC6A, TRAPPC6B, TRAPPC8, TRAPPC9, TRAV1-1,
TRAV11, TRAV12-1, TRAV12-2, TRAV12-3, TRAV13-2, TRAV19, TRAV2, TRAV20, TRAV21, TRAV23DV6, TRAV25, TRAV26-1, TRAV26-2, TRAV3, TRAV30, TRAV33, TRAV34, TRAV36DV7, TRAV40, TRAV8-2, TRAV8-3, TRAV8-6, TRAV9-1, TRBC2, TRBJ1-4,
TRBJ1-5, TRBJ1-6, TRBV10-1, TRBV10-2, TRBV11-3, TRBV12-2, TRBV13, TRBV14, TRBV15, TRBV16, TRBV17, TRBV19, TRBV20-1, TRBV22-1, TRBV23-1, TRBV25-1, TRBV25OR9-2, TRBV26OR9-2, TRBV27, TRBV5-1, TRBV5-6, TRBV5-7, TRBV7-1, TRBV8-1, TRBV9,
TRBVA, TRBVB, TRCG1P, TRCR1, TRD-AS1, TRDD3, TRDJ1, TRDJ2, TRDMT1, TRDN, TRDN-AS1, TRDV1, TRDV2, TREM1, TREM2, TREML1, TREML4, TRERF1, TREX1, TREX2, TRG-AS1, TRGC2, TRGJ1, TRGJ2, TRGJP,
TRGJP1, TRGJP2, TRGV1, TRGV10, TRGV3, TRGV4, TRGV7, TRGV9, TRHDE, TRIAP1, TRIB1, TRIB2, TRIB3, TRIDDENT, TRIL, TRIM11, TRIM11-AS1, TRIM13, TRIM14, TRIM15, TRIM16, TRIM16L, TRIM2, TRIM21, TRIM22,
TRIM23, TRIM24, TRIM25, TRIM26, TRIM27, TRIM28, TRIM29, TRIM3, TRIM31, TRIM32, TRIM33, TRIM34, TRIM35, TRIM36, TRIM37, TRIM38, TRIM39, TRIM4, TRIM40, TRIM41, TRIM42, TRIM43CP, TRIM44, TRIM45, TRIM46,
TRIM47, TRIM49B, TRIM5, TRIM50, TRIM51, TRIM51CP, TRIM51JP, TRIM52, TRIM54, TRIM55, TRIM56, TRIM59, TRIM59-IFT80, TRIM6, TRIM6-TRIM34, TRIM60, TRIM60P19, TRIM60P3Y, TRIM62, TRIM63, TRIM65, TRIM66, TRIM67, TRIM67-AS1, TRIM69,
TRIM7, TRIM74, TRIM77, TRIM77BP, TRIM8, TRIM80P, TRIM9, TRIML1, TRIML2, TRIO, TRIOBP, TRIP10, TRIP11, TRIP12, TRIP13, TRIP4, TRIP6, TRIQK, TRIR, TRIT1, TRMO, TRMT1, TRMT10A, TRMT10B, TRMT10BP1,
TRMT10C, TRMT11, TRMT112, TRMT112P2, TRMT112P5, TRMT13, TRMT1L, TRMT2A, TRMT2B, TRMT44, TRMT5, TRMT6, TRMT61A, TRMT61B, TRMT9B, TRMU, TRNAU1AP, TRNP1, TRNT1, TROAP, TRPA1, TRPC2, TRPC4, TRPC4AP, TRPC6P10,
TRPC6P5, TRPC6P7, TRPC6P8, TRPM1, TRPM2, TRPM3, TRPM4, TRPM6, TRPM7, TRPM8, TRPS1, TRPT1, TRPV2, TRPV3, TRPV6, TRRAP, TRUB1, TRUB2, TSACC, TSC1, TSC2, TSC22D1, TSC22D1-AS1, TSC22D2, TSC22D3,
TSC22D4, TSEN15, TSEN2, TSEN34, TSEN54, TSFM, TSG101, TSGA10, TSGA10IP, TSHR, TSHZ1, TSHZ2, TSHZ3, TSKS, TSKU, TSKU-AS1, TSLIG1, TSLIG2, TSLIG3B, TSLIG3C, TSLP, TSN, TSNARE1, TSNAX, TSNAX-DISC1,
TSNAX-DT, TSNAXIP1, TSPAN1, TSPAN10, TSPAN12, TSPAN13, TSPAN14, TSPAN17, TSPAN18, TSPAN18-AS1, TSPAN19, TSPAN3, TSPAN31, TSPAN32, TSPAN33, TSPAN4, TSPAN5, TSPAN6, TSPAN7, TSPAN8, TSPAN9, TSPEAR-AS1, TSPOAP1, TSPOAP1-AS1, TSPYL1,
TSPYL2, TSPYL4, TSPYL5, TSR1, TSR2, TSR3, TSSC2, TSSC4, TSSK3, TSSK6, TST, TSTD1, TSTD2, TSTD3, TTBK1, TTBK2, TTC1, TTC12, TTC12-DT, TTC13, TTC14, TTC14-DT, TTC16, TTC17, TTC19,
TTC21A, TTC21B, TTC22, TTC23, TTC23L, TTC23L-AS1, TTC24, TTC27, TTC28, TTC28-AS1, TTC29, TTC3, TTC3-AS1, TTC31, TTC32, TTC33, TTC34, TTC36, TTC38, TTC39A, TTC39B, TTC39C, TTC39C-AS1, TTC4, TTC41P,
TTC5, TTC6, TTC7A, TTC7B, TTC7B-AS2, TTC8, TTC9C, TTF1, TTF2, TTI1, TTI2, TTK, TTL, TTLL1, TTLL10, TTLL11, TTLL11-IT1, TTLL12, TTLL13, TTLL3, TTLL4, TTLL5, TTLL7, TTLL9, TTN,
TTPAL, TTTY12, TTTY16, TTTY19, TTYH1, TTYH2, TTYH3, TUBA1A, TUBA1B, TUBA1C, TUBA3FP, TUBA3GP, TUBA4A, TUBA4B, TUBA8, TUBAL3, TUBAP1, TUBAP10, TUBAP12, TUBAP14, TUBAP15, TUBAP2, TUBAP4, TUBB, TUBB2A,
TUBB2B, TUBB3, TUBB4A, TUBB4B, TUBB4BP1, TUBB4BP5, TUBB4BP6, TUBB6, TUBB8, TUBB8P1, TUBB8P2, TUBB8P6, TUBBP1, TUBBP11, TUBD1, TUBE1, TUBG1, TUBG1P, TUBG2, TUBGCP2, TUBGCP3, TUBGCP4, TUBGCP5, TUBGCP6, TUFM,
TUFMP1, TUFT1, TULP1, TULP2, TULP3, TULP4, TUSC1, TUSC2, TUSC3, TUSC7, TUT1, TUT4, TUT7, TVP23A, TVP23B, TVP23C, TVP23C-CDRT4, TVP23CP3, TWF1, TWF2, TWF2-DT, TWIST2, TWNK, TWSG1, TWSG1-DT,
TXK, TXLNA, TXLNB, TXLNG, TXLNGY, TXN, TXN2, TXNDC11, TXNDC12, TXNDC15, TXNDC16, TXNDC17, TXNDC2, TXNDC5, TXNDC8, TXNDC9, TXNIP, TXNL1, TXNL1P1, TXNL4A, TXNL4B, TXNRD1, TXNRD1-AS1, TXNRD2, TXNRD3,
TXNRD3NB, TYK2, TYMP, TYMS, TYR, TYRO3, TYRP1, TYSND1, TYW1, TYW1B, TYW2, TYW3, TYW5, TZMP1, U2AF1L4, U2AF2, U2SURP, U2SURP-AS1, U2SURPP1, U3, U4, U47924.1, U47924.2, U47924.3, U6,
U62317.1, U62317.3, U73169.1, U8, U91324.1, U91328.3, U95743.1, UACA, UAP1, UBA1, UBA2, UBA3, UBA5, UBA52, UBA6, UBA6-DT, UBA7, UBAC1, UBAC2, UBAC2-AS1, UBALD1, UBALD2, UBAP1, UBAP1L, UBAP2,
UBAP2L, UBASH3A, UBASH3B, UBB, UBBP4, UBC, UBE2A, UBE2B, UBE2C, UBE2D1, UBE2D2, UBE2D3, UBE2E1, UBE2E2, UBE2E3, UBE2F, UBE2F-SCLY, UBE2G1, UBE2G2, UBE2H, UBE2I, UBE2I-AS1, UBE2J1, UBE2J2, UBE2K,
UBE2L3, UBE2L5, UBE2L6, UBE2M, UBE2N, UBE2O, UBE2Q1, UBE2Q2, UBE2Q2P1, UBE2Q2P2, UBE2Q2P9, UBE2R2, UBE2R2-AS1, UBE2S, UBE2T, UBE2U, UBE2V1, UBE2V1P10, UBE2V1P4, UBE2V1P6, UBE2V1P7, UBE2V2, UBE2W, UBE2WP1, UBE2Z,
UBE3A, UBE3B, UBE3C, UBE3D, UBE4A, UBE4B, UBFD1, UBL3, UBL4A, UBL5, UBL5P4, UBL7, UBL7-DT, UBLCP1, UBN1, UBN2, UBOX5, UBOX5-AS1, UBP1, UBQLN1, UBQLN1-AS1, UBQLN2, UBQLN4, UBR1, UBR2,
UBR3, UBR4, UBR5, UBR7, UBTD1, UBTF, UBTFL7, UBTFL9, UBXN1, UBXN10, UBXN11, UBXN2A, UBXN2B, UBXN4, UBXN6, UBXN7, UBXN7-AS1, UBXN8, UCA1, UCHL1, UCHL3, UCHL5, UCK1, UCK2, UCKL1,
UCKL1-AS1, UCN2, UCP1, UCP2, UCP3, UEVLD, UFC1, UFD1, UFD1-AS1, UFL1, UFM1, UFSP1, UFSP2, UGCG, UGDH, UGDH-AS1, UGGT1, UGGT2, UGP2, UGT1A1, UGT1A12P, UGT1A5, UGT1A6, UGT1A7, UGT2A1,
UGT2A2, UGT2A3, UGT2A3P7, UGT2B10, UGT2B11, UGT2B11-AS1, UGT2B15, UGT2B28, UGT2B4, UGT2B7, UGT3A2, UGT8, UHMK1, UHRF1, UHRF2, UIMC1, ULBP1, ULBP2, ULBP3, ULK1, ULK2, ULK3, ULK4, UMAD1, UMLILO,
UMOD, UMODL1, UMODL1-AS1, UMPS, UNC119, UNC119B, UNC13A, UNC13B, UNC13C, UNC13D, UNC45A, UNC50, UNC5B, UNC5C, UNC5CL, UNC5D, UNC79, UNC80, UNC93A, UNC93B1, UNG, UNK, UNKL, UNKL-AS1, UPF1,
UPF2, UPF3A, UPF3B, UPK1B, UPK2, UPK3A, UPP1, UPP2, UQCC1, UQCC2, UQCC3, UQCC4, UQCC5, UQCC6, UQCR10, UQCR11, UQCRB, UQCRB-AS1, UQCRBP2, UQCRBP3, UQCRC1, UQCRC2, UQCRFS1-DT, UQCRH, UQCRHL,
UQCRQ, URAD, URAHP, URB1, URB2, URGCP, URI1, URM1, UROC1, UROD, UROS, USB1, USE1, USF1, USF2, USF3, USH1C, USH2A-AS2, USHBP1, USO1, USP1, USP11, USP12, USP13, USP14,
USP15, USP16, USP17L18, USP17L24, USP17L7, USP18, USP19, USP2, USP2-AS1, USP20, USP21, USP22, USP24, USP24P1, USP25, USP28, USP3, USP3-AS1, USP30, USP31, USP32, USP33, USP34, USP34-DT, USP35,
USP36, USP37, USP38, USP38-DT, USP39, USP4, USP40, USP41P, USP42, USP43, USP44, USP45, USP46, USP46-DT, USP47, USP48, USP49, USP5, USP53, USP54, USP6NL, USP6NL-AS1, USP7, USP8, USP8P1,
USP9X, USPL1, UST, UTP11, UTP14A, UTP15, UTP18, UTP20, UTP23, UTP25, UTP3, UTP4, UTP6, UTRN, UTS2, UTS2B, UTS2R, UTY, UVRAG, UVSSA, UXS1, UXT, UXT-AS1, VAC14, VAC14-AS1,
VAMP1, VAMP2, VAMP3, VAMP4, VAMP5, VAMP7, VAMP8, VANGL1, VANGL2, VAPA, VAPB, VARS1, VARS2, VASH1, VASH2, VASN, VASP, VAT1, VAT1L, Vault, Vault-3, VAV1, VAV2, VAV3, VAV3-AS1,
VAX1, VBP1, VCAM1, VCAN, VCAN-AS1, VCF1, VCF2, VCL, VCP, VCPIP1, VCPKMT, VDAC1, VDAC1P13, VDAC1P9, VDAC2, VDAC2P4, VDAC3, VDR, VEGFA, VEGFC, VEGFD, VEPH1, VEZF1, VEZT, VGF,
VGLL3, VGLL4, VHL, VHLL, VIL1, VILL, VIM, VIM-AS1, VIP, VIPAS39, VIPR1, VIPR2, VIRMA, VIRMA-DT, VIT, VKORC1, VKORC1L1, VLDLR, VLDLR-AS1, VMA12, VMA21, VMA22, VMAC, VMO1, VMP1,
VN1R1, VN1R104P, VN1R108P, VN1R13P, VN1R32P, VN1R34P, VN1R4, VN1R5, VN1R53P, VN1R57P, VN1R65P, VN1R66P, VN1R67P, VN1R6P, VN1R71P, VN1R87P, VN1R92P, VN1R93P, VN2R10P, VN2R9P, VNN1, VNN2, VNN3P, VOPP1, VPREB3,
VPS11, VPS13A, VPS13A-AS1, VPS13B, VPS13B-DT, VPS13C, VPS13D, VPS16, VPS18, VPS25, VPS26A, VPS26B, VPS26C, VPS28, VPS29, VPS33A, VPS33B, VPS33B-DT, VPS35, VPS35L, VPS36, VPS37A, VPS37B, VPS37C, VPS37D,
VPS39, VPS41, VPS45, VPS4B, VPS50, VPS51, VPS51P1, VPS51P14, VPS52, VPS53, VPS54, VPS72, VPS8, VPS9D1, VPS9D1-AS1, VRK1, VRK2, VRK3, VSIG1, VSIG10, VSIG4, VSIR, VSNL1, VSTM2A, VSTM2L,
VSTM4, VSTM5, VSX1, VTA1, VTA1P1, VTCN1, VTI1A, VTI1B, VTN, VTRNA1-1, VTRNA1-2, VTRNA1-3, VTRNA2-1, VTRNA2-2P, VWA1, VWA2, VWA3A, VWA3B, VWA5A, VWA5B1, VWA5B2, VWA7, VWA8, VWA8-AS1, VWA8P1,
VWC2L, VWCE, VWDE, VXN, WAC, WAPL, WAPL-DT, WARS1, WARS1P1, WARS2, WARS2-AS1, WARS2P1, WAS, WASF1, WASF1P1, WASF2, WASF3, WASH2P, WASH6P, WASHC2A, WASHC2C, WASHC2FP, WASHC3, WASHC4, WASHC5,
WASL, WASL-DT, WBP1, WBP11, WBP11P1, WBP2, WBP2NL, WBP4, WDCP, WDFY1, WDFY2, WDFY3, WDFY3-AS2, WDFY4, WDHD1, WDPCP, WDR1, WDR11, WDR11-DT, WDR12, WDR13, WDR17, WDR18, WDR19, WDR20,
WDR24, WDR25, WDR26, WDR27, WDR3, WDR31, WDR33, WDR35, WDR35-DT, WDR36, WDR37, WDR38, WDR4, WDR41, WDR43, WDR44, WDR45, WDR45B, WDR46, WDR47, WDR48, WDR49, WDR5, WDR53, WDR54,
WDR55, WDR59, WDR5B, WDR5B-DT, WDR6, WDR62, WDR64, WDR7, WDR7-OT1, WDR70, WDR70P1, WDR72, WDR73, WDR74, WDR75, WDR76, WDR77, WDR81, WDR82, WDR83, WDR83OS, WDR86-AS1, WDR87, WDR87BP, WDR89,
WDR90, WDR91, WDR93, WDR97, WDSUB1, WDTC1, WEE1, WEE2, WEE2-AS1, WEE2P1, WFDC1, WFDC10B, WFDC2, WFDC21P, WFDC3, WFDC5, WFDC8, WFS1, WHAMM, WHAMMP4, WHR1, WHRN, WIPF1, WIPF2, WIPI1,
WIPI2, WIZ, WLS, WNK1, WNK2, WNK3, WNK4, WNT1, WNT10A, WNT10B, WNT11, WNT2B, WNT3, WNT5A, WNT5A-AS1, WNT5B, WNT6, WNT7A, WNT7B, WRAP53, WRAP73, WRN, WRNIP1, WSB1, WSB2,
WSCD1, WSCD2, WT1, WT1-AS, WTAP, WTAPP1, WTIP, WWC1, WWC2, WWC2-AS1, WWOX, WWP1, WWP1-AS1, WWP2, WWTR1, WWTR1-AS1, XAB2, XAGE-4, XAGE3, XAGE5, XBP1, XDH, XG, XIAP, XIAPP1,
XIRP2, XIST, XK, XKR4, XKR6, XKR8, XKR9, XNDC1N, XPA, XPC, XPNPEP1, XPNPEP3, XPO1, XPO4, XPO5, XPO6, XPO7, XPOT, XPR1, XRCC1, XRCC2, XRCC4, XRCC5, XRCC6, XRCC6P3,
XRN1, XRN2, XRRA1, XTBD1, XXYLT1, XXYLT1-AS1, XXYLT1-AS2, XYLB, XYLT1, XYLT2, YAE1, YAE1-DT, YAF2, YAP1, YARS1, YARS2, YBEY, YBX1, YBX1P9, YBX2, YBX3, YDJC, YEATS2, YEATS4, YES1,
YIF1A, YIF1B, YIPF1, YIPF2, YIPF3, YIPF4, YIPF5, YIPF6, YIPF7, YJU2, YJU2B, YKT6, YLPM1, YME1L1, YME1L1P2, YOD1, YPEL1, YPEL2, YPEL3, YPEL3-DT, YPEL4, YPEL5, YRDC, YRDCP1, YTHDC1,
YTHDC2, YTHDF1, YTHDF1P1, YTHDF2, YTHDF3, YWHAB, YWHAE, YWHAEP2, YWHAEP4, YWHAEP7, YWHAG, YWHAH, YWHAQ, YWHAQP5, YWHAZ, YY1, YY1AP1, YY2, Y_RNA, Z68871.1, Z69733.1, Z82196.1, Z82214.1, Z82244.1, Z82244.2,
Z93241.1, Z93403.1, Z93930.2, Z93930.3, Z94721.1, Z95114.4, Z95331.1, Z95624.1, Z97198.1, Z97205.1, Z97205.2, Z97653.1, Z98752.1, Z98752.4, Z98941.1, Z99289.2, Z99572.1, Z99758.1, Z99774.1, ZACN, ZAR1L, ZBBX, ZBED1, ZBED11, ZBED3,
ZBED3-AS1, ZBED4, ZBED5, ZBED5-AS1, ZBED6, ZBED8, ZBED8L, ZBP1, ZBTB1, ZBTB10, ZBTB11, ZBTB11-AS1, ZBTB12, ZBTB14, ZBTB16, ZBTB17, ZBTB18, ZBTB20, ZBTB20-AS1, ZBTB20-AS3, ZBTB20-AS4, ZBTB20-AS5, ZBTB21, ZBTB22, ZBTB24,
ZBTB25, ZBTB26, ZBTB3, ZBTB32, ZBTB33, ZBTB34, ZBTB35, ZBTB37, ZBTB38, ZBTB4, ZBTB40, ZBTB41, ZBTB43, ZBTB44, ZBTB44-DT, ZBTB45, ZBTB47, ZBTB49, ZBTB5, ZBTB6, ZBTB7A, ZBTB7B, ZBTB7C, ZBTB7C-AS2, ZBTB8A,
ZBTB9, ZC2HC1A, ZC2HC1B, ZC2HC1C, ZC3H10, ZC3H11A, ZC3H11D, ZC3H12A, ZC3H12B, ZC3H12C, ZC3H12D, ZC3H13, ZC3H14, ZC3H15, ZC3H18, ZC3H3, ZC3H4, ZC3H6, ZC3H7A, ZC3H7B, ZC3H8, ZC3HAV1, ZC3HAV1L, ZC3HC1, ZCCHC10,
ZCCHC10P1, ZCCHC14, ZCCHC17, ZCCHC18, ZCCHC2, ZCCHC24, ZCCHC3, ZCCHC4, ZCCHC7, ZCCHC8, ZCCHC9, ZCRB1, ZCWPW1, ZCWPW2, ZDBF2, ZDHHC1, ZDHHC11, ZDHHC12, ZDHHC13, ZDHHC14, ZDHHC16, ZDHHC17, ZDHHC18, ZDHHC19, ZDHHC2,
ZDHHC20, ZDHHC20P1, ZDHHC21, ZDHHC23, ZDHHC24, ZDHHC3, ZDHHC4, ZDHHC5, ZDHHC6, ZDHHC7, ZDHHC9, ZEB1, ZEB1-AS1, ZEB2, ZEB2-AS1, ZEB2P1, ZER1, ZFAND1, ZFAND2A, ZFAND2A-DT, ZFAND2B, ZFAND3, ZFAND3-DT, ZFAND4, ZFAND5,
ZFAND6, ZFAS1, ZFAT, ZFC3H1, ZFHX2, ZFHX3, ZFHX4, ZFHX4-AS1, ZFP1, ZFP14, ZFP2, ZFP28, ZFP28-DT, ZFP30, ZFP36, ZFP36L1, ZFP36L2, ZFP37, ZFP42, ZFP57, ZFP62, ZFP64, ZFP69, ZFP69B, ZFP82,
ZFP90, ZFP91, ZFPL1, ZFPM1, ZFPM2, ZFR, ZFTA, ZFTRAF1, ZFX, ZFX-AS1, ZFY, ZFYVE1, ZFYVE16, ZFYVE19, ZFYVE26, ZFYVE27, ZFYVE28, ZFYVE9, ZGLP1, ZGPAT, ZGRF1, ZHX1, ZHX1-C8orf76, ZHX2, ZHX3,
ZIC1, ZIC2, ZIC4, ZIM2, ZIM2-AS1, ZKSCAN1, ZKSCAN2, ZKSCAN2-DT, ZKSCAN3, ZKSCAN4, ZKSCAN5, ZKSCAN7, ZKSCAN7P1, ZKSCAN8, ZMAT1, ZMAT2, ZMAT3, ZMAT4, ZMAT5, ZMIZ1, ZMIZ1-AS1, ZMIZ2, ZMPSTE24, ZMYM1, ZMYM2,
ZMYM3, ZMYM4, ZMYM5, ZMYM6, ZMYND10, ZMYND11, ZMYND12, ZMYND15, ZMYND19, ZMYND8, ZNF10, ZNF100, ZNF101, ZNF101P2, ZNF106, ZNF107, ZNF112, ZNF114, ZNF12, ZNF121, ZNF123P, ZNF124, ZNF132, ZNF133, ZNF136,
ZNF14, ZNF140, ZNF141, ZNF142, ZNF143, ZNF143-AS1, ZNF146, ZNF148, ZNF155, ZNF157, ZNF16, ZNF160, ZNF165, ZNF169, ZNF17, ZNF174, ZNF175, ZNF18, ZNF180, ZNF181, ZNF182, ZNF184, ZNF185, ZNF189, ZNF19,
ZNF195, ZNF2, ZNF20, ZNF200, ZNF202, ZNF204P, ZNF205, ZNF207, ZNF208, ZNF211, ZNF212, ZNF213, ZNF213-AS1, ZNF214, ZNF215, ZNF217, ZNF219, ZNF22, ZNF22-AS1, ZNF221, ZNF222, ZNF223, ZNF224, ZNF225, ZNF225-AS1,
ZNF226, ZNF227, ZNF229, ZNF23, ZNF230, ZNF230-DT, ZNF232, ZNF232-AS1, ZNF233, ZNF234, ZNF235, ZNF236, ZNF236-DT, ZNF239, ZNF24, ZNF248, ZNF25, ZNF25-DT, ZNF250, ZNF251, ZNF252P, ZNF252P-AS1, ZNF253, ZNF254, ZNF256,
ZNF257, ZNF26, ZNF260, ZNF263, ZNF264, ZNF266, ZNF267, ZNF268, ZNF271P, ZNF273, ZNF274, ZNF276, ZNF276-AS1, ZNF277, ZNF277-AS1, ZNF28, ZNF280A, ZNF280B, ZNF280C, ZNF280D, ZNF281, ZNF282, ZNF283, ZNF284, ZNF286A,
ZNF286B, ZNF292, ZNF295-AS1, ZNF296, ZNF3, ZNF30, ZNF300, ZNF300P1, ZNF302, ZNF316, ZNF317, ZNF318, ZNF319, ZNF32-AS1, ZNF320, ZNF321P, ZNF322, ZNF324, ZNF324B, ZNF326, ZNF329, ZNF331, ZNF333, ZNF334, ZNF335,
ZNF337, ZNF337-AS1, ZNF33A, ZNF33B, ZNF33CP, ZNF34, ZNF341, ZNF341-AS1, ZNF343, ZNF345, ZNF346, ZNF347, ZNF35, ZNF350, ZNF354A, ZNF354B, ZNF354C, ZNF358, ZNF362, ZNF367, ZNF37A, ZNF37BP, ZNF37CP, ZNF382, ZNF383,
ZNF384, ZNF385A, ZNF385B, ZNF385C, ZNF385D, ZNF385D-AS1, ZNF385D-AS2, ZNF391, ZNF394, ZNF395, ZNF396, ZNF397, ZNF398, ZNF407, ZNF407-AS1, ZNF408, ZNF41, ZNF410, ZNF414, ZNF415, ZNF416, ZNF417, ZNF418, ZNF419, ZNF420,
ZNF423, ZNF425, ZNF426, ZNF426-DT, ZNF428, ZNF429, ZNF43, ZNF430, ZNF431, ZNF432, ZNF433, ZNF433-AS1, ZNF436, ZNF436-AS1, ZNF438, ZNF439, ZNF440, ZNF441, ZNF442, ZNF443, ZNF444, ZNF445, ZNF446, ZNF45, ZNF451,
ZNF460, ZNF460-AS1, ZNF461, ZNF462, ZNF468, ZNF470, ZNF470-DT, ZNF471, ZNF473, ZNF473CR, ZNF474, ZNF474-AS1, ZNF475, ZNF479, ZNF48, ZNF480, ZNF483, ZNF484, ZNF486, ZNF487, ZNF488, ZNF490, ZNF492, ZNF493, ZNF496,
ZNF497, ZNF500, ZNF501, ZNF503-AS1, ZNF503-AS2, ZNF506, ZNF507, ZNF510, ZNF511, ZNF511-PRAP1, ZNF512, ZNF512B, ZNF513, ZNF514, ZNF516, ZNF516-AS1, ZNF516-DT, ZNF517, ZNF518A, ZNF519, ZNF521, ZNF524, ZNF525, ZNF526, ZNF527,
ZNF528, ZNF528-AS1, ZNF529, ZNF529-AS1, ZNF530, ZNF532, ZNF536, ZNF540, ZNF543, ZNF544, ZNF546, ZNF547, ZNF548, ZNF549, ZNF550, ZNF551, ZNF554, ZNF555, ZNF557, ZNF558, ZNF559, ZNF559-ZNF177, ZNF561, ZNF561-AS1, ZNF562,
ZNF564, ZNF565, ZNF566, ZNF566-AS1, ZNF568, ZNF569, ZNF56P, ZNF57, ZNF570, ZNF571, ZNF571-AS1, ZNF572, ZNF573, ZNF574, ZNF575, ZNF576, ZNF577, ZNF578, ZNF579, ZNF580, ZNF581, ZNF582, ZNF582-DT, ZNF583, ZNF584,
ZNF585A, ZNF585B, ZNF586, ZNF587, ZNF587B, ZNF589, ZNF592, ZNF593, ZNF593OS, ZNF594, ZNF594-DT, ZNF596, ZNF598, ZNF599, ZNF605, ZNF606, ZNF606-AS1, ZNF608, ZNF609, ZNF610, ZNF611, ZNF613, ZNF614, ZNF615, ZNF616,
ZNF618, ZNF619, ZNF620, ZNF621, ZNF622, ZNF623, ZNF624, ZNF625, ZNF626, ZNF627, ZNF628, ZNF629, ZNF630, ZNF638, ZNF639, ZNF641, ZNF644, ZNF646, ZNF649, ZNF649-AS1, ZNF652-AS1, ZNF653, ZNF654, ZNF655, ZNF66,
ZNF660, ZNF662, ZNF664, ZNF665, ZNF667, ZNF667-AS1, ZNF668, ZNF669, ZNF670, ZNF670-ZNF695, ZNF671, ZNF672, ZNF674, ZNF674-AS1, ZNF675, ZNF676, ZNF677, ZNF678, ZNF679, ZNF680, ZNF682, ZNF683, ZNF684, ZNF687, ZNF687-AS1,
ZNF688, ZNF689, ZNF69, ZNF691, ZNF691-DT, ZNF692, ZNF692-DT, ZNF695, ZNF696, ZNF697, ZNF699, ZNF7, ZNF700, ZNF702P, ZNF703, ZNF704, ZNF705A, ZNF706, ZNF708, ZNF709, ZNF71, ZNF710, ZNF711, ZNF713, ZNF714,
ZNF717, ZNF721, ZNF726, ZNF728, ZNF730, ZNF732, ZNF736, ZNF737, ZNF738, ZNF74, ZNF740, ZNF746, ZNF747, ZNF747-DT, ZNF749, ZNF750, ZNF75A, ZNF76, ZNF761, ZNF763, ZNF764, ZNF765, ZNF766, ZNF767P, ZNF768,
ZNF77, ZNF770, ZNF771, ZNF772, ZNF773, ZNF774, ZNF775, ZNF775-AS1, ZNF776, ZNF777, ZNF778, ZNF778-DT, ZNF780A, ZNF780B, ZNF782, ZNF783, ZNF784, ZNF785, ZNF786, ZNF787, ZNF789, ZNF79, ZNF790, ZNF790-AS1, ZNF791,
ZNF792, ZNF793, ZNF793-AS1, ZNF799, ZNF8, ZNF8-DT, ZNF8-ERVK3-1, ZNF800, ZNF804A, ZNF804B, ZNF805, ZNF808, ZNF81, ZNF813, ZNF814, ZNF816, ZNF816-ZNF321P, ZNF818P, ZNF821, ZNF826P, ZNF827, ZNF829, ZNF83, ZNF830, ZNF833P,
ZNF835, ZNF836, ZNF837, ZNF839, ZNF839P1, ZNF84, ZNF84-DT, ZNF841, ZNF843, ZNF844, ZNF845, ZNF85, ZNF852, ZNF860, ZNF862, ZNF865, ZNF875, ZNF876P, ZNF878, ZNF879, ZNF880, ZNF888, ZNF891, ZNF892, ZNF90,
ZNF91, ZNF92, ZNF962P, ZNF969P, ZNFX1, ZNG1A, ZNG1B, ZNG1E, ZNHIT1, ZNHIT2, ZNHIT3, ZNHIT6, ZNRD2, ZNRF1, ZNRF2, ZNRF3, ZNRF3-AS1, ZP1, ZP3, ZPBP, ZPBP2, ZPLD1, ZPR1, ZRANB1, ZRANB2,
ZRANB2-DT, ZRANB3, ZRSR2, ZSCAN10, ZSCAN12, ZSCAN16, ZSCAN16-AS1, ZSCAN18, ZSCAN20, ZSCAN21, ZSCAN22, ZSCAN23, ZSCAN25, ZSCAN26, ZSCAN29, ZSCAN30, ZSCAN31, ZSCAN32, ZSCAN4, ZSCAN5A, ZSCAN5A-AS1, ZSCAN5B, ZSCAN5C, ZSCAN5DP, ZSCAN9,
ZSWIM1, ZSWIM2, ZSWIM3, ZSWIM4, ZSWIM5, ZSWIM6, ZSWIM7, ZSWIM8, ZSWIM9, ZUP1, ZW10, ZWILCH, ZWINT, ZXDA, ZXDB, ZXDC, ZYG11A, ZYG11B, ZYX, ZYXP1, ZZEF1, ZZZ3
